# negative regulation of histone H3-K9 trimethylation

Organism: Homo sapiens
Source: miEAA, miRPathDB GO Biological process mature

microRNAs (1):
- hsa-miR-215-5p
